Streptomyces griseolus: curated Gene Ontology annotations
Source: UniProt-GOA
Evidence codes: IDA direct assay

cytoplasm (cellular component, GO:0005737)
- cyp105A1 (Vitamin D3 dihydroxylase): located in, IDA PMID:15207715

heme binding (molecular function, GO:0020037)
- cyp105A1: enables, IDA PMID:18314962; enables, IDA PMID:18937506

oxidoreductase activity, acting on paired donors, with incorporation or reduction of molecular oxygen, NAD(P)H as one donor, and incorporation of one atom of oxygen (molecular function, GO:0016709)
- cyp105A1: enables, IDA PMID:15207715; enables, IDA PMID:18937506

vitamin D3 metabolic process (biological process, GO:0070640)
- cyp105A1: involved in, IDA PMID:15207715; involved in, IDA PMID:18314962
